Organism: Mus musculus
Source: Rat Genome Database disease ontology annotations
Evidence codes: EXP inferred from experiment; IAGP association of genotype and phenotype; IDA direct assay; IEP expression pattern; IMP mutant phenotype; ISO sequence orthology

Genes annotated directly (154):
- Mir126b: ISO PMID:33416109 | ameliorates, ISO PMID:33416109
- Ocln: treatment, ISO PMID:25685822
- Ireb2: treatment, ISO PMID:35275447
- Apob: ISO PMID:19448981
- Vps26a: susceptibility, ISO PMID:28821857
- Lta: susceptibility, ISO PMID:11399938
- Igf1r: disease progression, ISO PMID:12781065
- Mesp1: ISO PMID:33221518
- Serpine1: ISO PMID:9201602 | susceptibility, ISO PMID:19419896; ISO PMID:23281898
- Rbp4: severity, ISO PMID:30135138
- Fgf2: ISO PMID:14975211; ISO PMID:17997184; ISO PMID:18279437; 1 more
- Tnf: ISO PMID:16284605; ISO PMID:22105495 | disease progression, ISO PMID:10540181
- Agt: ISO PMID:10862638; ISO from CTD PMID:15387897 | treatment, IMP PMID:21792177
- Serpina3k: EXP from CTD PMID:19324842
- Tlr4: onset, ISO PMID:19135114
- Cxcl12: severity, ISO PMID:15630447
- Becn1: IEP PMID:32272782; ISO PMID:32272782
- Hgf: ISO PMID:15525877 | disease progression, ISO PMID:18335393
- Cd59b: ISO PMID:12453906
- Gstm1: susceptibility, ISO PMID:19752172
- Cd59a: ISO PMID:12453906
- Aqp4: ISO PMID:22449442
- Robo1: ISO PMID:28973045
- Mfn2: ISO PMID:28487236
- Egfr: ISO PMID:7947554 | treatment, IMP PMID:23831329
- Adm: ISO PMID:19216096
- Ccr5: IEP PMID:22677420
- Fuca1: ISO PMID:10353622
- Il18: IDA PMID:19011009; ISO PMID:16260350
- Eln: ISO PMID:11707314
- Acp1: ISO PMID:12495297
- Adrb3: ISO PMID:9313761
- Pten: ISO PMID:31759996
- Bdnf: ISO PMID:15331553
- Nos1: ISO PMID:17545029
- Mir17: treatment, IEP PMID:33333415
- Ngf: ISO PMID:18282491; ISO PMID:24030532
- Serpina4-ps1: ISO PMID:8950506
- Cat: ISO PMID:21314438
- Akr1b1: ISO PMID:17003340; ISO PMID:8150024 | susceptibility, ISO PMID:16701918; ISO PMID:19587357
- Agtr1a: ISO from CTD PMID:16601577
- Nos3: ISO PMID:11918626; ISO PMID:17973941; ISO PMID:23059402 | onset, ISO PMID:15890549 | severity, IMP PMID:20435587 | susceptibility, ISO PMID:23776381 | treatment, ISO PMID:18840783
- Ace2: ISO from CTD PMID:31380462 | treatment, ISO PMID:21792177; ISO PMID:31380462
- Insr: IAGP from MouseDO
- Tgfbr2: ISO from ClinVar PMID:15731757
- Ang: ISO PMID:18978347
- Apoh: ISO PMID:18695102
- Clu (clusterin): treatment, ISO PMID:19875648
- H2-Ab1: severity, ISO PMID:8932997 | susceptibility, ISO PMID:19551681
- Vwf: ISO PMID:10077454
- Itga4: treatment, ISO PMID:19553613
- Mir320: ISO PMID:32178730
- Glul: treatment, ISO PMID:34133251
- Casp3: IDA PMID:19013511; ISO PMID:19187597; ISO from CTD PMID:20654064
- Vegfa: ISO from CTD PMID:11978667; ISO PMID:16636650; ISO PMID:17513698; 2 more
- Stra6: treatment, IEP PMID:30096827
- Nppa: ISO PMID:15273657
- Flt1: ISO PMID:17143550 | treatment, ISO PMID:18174522
- Pgf: ISO PMID:21408222
- Apoe: susceptibility, ISO PMID:16862278
- Keap1: ISO PMID:23633659
- Hes1: IEP PMID:30787185
- Angpt1: ISO PMID:12000720
- Npr3: ISO PMID:15789000
- Ccn2: ISO PMID:19450451
- Plk4: treatment, ISO PMID:33416109
- Pparg: IMP PMID:17003451
- Notch1: treatment, IMP PMID:30787185
- Itgb3: ISO PMID:11375345
- Sirt1 (sirtuin 1): ISO from CTD PMID:24894401
- Gc: ISO PMID:16080911
- F3: ISO PMID:12417540
- Retn: ISO PMID:17303077
- Dll4: IEP PMID:30787185 | severity, ISO PMID:34362349
- Pf4: ISO PMID:23352833
- Cldn1: treatment, ISO PMID:25685822
- Gstt1: disease progression, ISO PMID:15927971
- Ppargc1a: ISO PMID:20566666; ISO PMID:22003111
- Mysm1: susceptibility, ISO PMID:21310492
- Cd34: ISO PMID:31759996
- Vtn: ISO PMID:7536680; ISO PMID:8804356
- H2-Q4: susceptibility, ISO PMID:22981956
- Nrp1: treatment, IMP PMID:26554379
- Il1b: ISO PMID:16284605; ISO PMID:18978347
- Thbs1: ISO from CTD PMID:17117553; ISO PMID:17117553
- Hfe (homeostatic iron regulator): ISO PMID:15347835
- Kdm1a: IMP PMID:23423566; ISO PMID:23423566
- Gh: ISO PMID:3183302
- Itgam: ISO PMID:33614447
- Ins2: EXP from CTD PMID:30463601; ISO PMID:22046295
- Ace: ISO from GAD PMID:15118671; ISO PMID:2157294 | susceptibility, ISO PMID:11106834; ISO PMID:23065222
- Timm44: ISO PMID:22003103
- Pik3cg: ISO PMID:31759996
- Cdkal1: disease progression, ISO PMID:28821857
- Akt1: ISO PMID:31759996
- Xrcc1: susceptibility, ISO PMID:30472145
- Atg7: IEP PMID:32272782; ISO PMID:32272782
- Ep300: ISO PMID:21885871
- Hey2: IEP PMID:30787185
- Crp: ISO from CTD PMID:20012460; ISO PMID:20012460
- Hras: ISO PMID:14988264
- Il6: ISO PMID:17725274; ISO PMID:18988929; ISO PMID:19140096 | susceptibility, ISO PMID:19542902
- Ccl5: ISO PMID:18978347 | severity, ISO PMID:16249511
- Cxcl10: ISO PMID:17194635
- F13a1: ISO PMID:11375345
- Il1a: ISO PMID:18978347
- Wfs1: susceptibility, ISO PMID:28821857
- Elovl4: ISO PMID:24736612
- Glo1 (glyoxalase 1): ISO PMID:21738003
- Ager: ISO PMID:11375354; ISO from GAD PMID:15118671; ISO PMID:16969646; 3 more | severity, ISO PMID:16969646 | susceptibility, ISO PMID:19542745 | treatment, IMP PMID:22171162; ISO PMID:23146804
- F7: ISO PMID:10837382
- Nfe2l2: ISO PMID:23633659
- Serpinf1: IEP PMID:18025835; ISO PMID:16054135; ISO PMID:17658465; 2 more | severity, ISO PMID:15059706
- Angpt2 (angiopoietin 2): ISO PMID:16520919
- Adipoq: ISO PMID:24655058 | disease progression, ISO PMID:17970779
- Nutf2: ISO PMID:19404486 | treatment, ISO PMID:19404486
- Mmp2: ISO PMID:12714657; ISO PMID:18552985
- Apoa4: ISO PMID:19081814
- Mthfr: susceptibility, ISO PMID:9040583
- Uts2: ISO PMID:18338983
- Mmp9: IMP PMID:21933988; ISO PMID:16643893 | disease progression, ISO PMID:10374894
- Mir499: ISO PMID:32160960
- Vcam1: ISO PMID:19237221
- Ggt1: ISO PMID:11311965
- Apoc3: severity, ISO PMID:15642486
- Kcnj10: treatment, ISO PMID:21672350; ISO PMID:22143324
- Cyba: ISO PMID:19685553
- Icam1 (intercellular adhesion molecule 1): ISO from CTD PMID:10485912; ISO PMID:18834676; ISO PMID:18942221 | treatment, ISO PMID:25066112
- Sgf29: severity, ISO PMID:21441570
- Aoc3: ISO PMID:11522499
- Vdr: ISO PMID:15899948
- Casp9: ISO PMID:18369072
- Nr3c1: ISO PMID:37904673
- Gad2: ISO from CTD PMID:21412422
- Hif1a: ISO PMID:22110070 | severity, ISO PMID:17229797 | treatment, ISO PMID:20515763
- Ccl2: ISO PMID:23010641
- Cfb: ISO PMID:23864767
- Edn1: ISO PMID:18806884; ISO PMID:19293263; ISO PMID:20628425
- Sod1: ISO from CTD PMID:19074809; ISO PMID:19074809
- Il10: ISO PMID:16696964; ISO PMID:18978347; ISO PMID:22105495 | susceptibility, ISO PMID:18988929
- Bdkrb1: treatment, ISO PMID:18311190
- Itga2: severity, ISO PMID:12540964 | susceptibility, ISO PMID:23776381
- Slit2: ISO PMID:28973045
- Epo (erythropoietin): ISO PMID:18235022; ISO PMID:18458324; ISO PMID:18670462 | susceptibility, ISO PMID:24508793
- Pon1 (paraoxonase 1): ISO from CTD PMID:20012460; ISO PMID:20012460 | susceptibility, ISO PMID:15270786; ISO PMID:16949520; ISO PMID:24100645
- Cfh: ISO PMID:23296223; ISO PMID:23864767
- Eng: ISO PMID:16202216
- Sod3: ISO PMID:12663605
- H2-Eb1: susceptibility, ISO PMID:23837223
- Mir21a: ISO PMID:31759996
- Jag1: IEP PMID:30787185
- Gapdh: ISO PMID:18852331
- H2-M2: susceptibility, ISO PMID:22981956
- Igf1: ISO PMID:17194636 | susceptibility, ISO PMID:16873705

Shown not to apply (12):
- Glo1 : no association, ISO PMID:21738003
- Ace : no association, ISO PMID:7729604
- Gstt1 : no association, ISO PMID:19752172
- Cfb : no association, ISO PMID:23864767
- Ager : no association, ISO PMID:14704946; ISO PMID:22427038; ISO PMID:22475522
- Nos3 : no association, ISO PMID:16581274; ISO PMID:17558849; ISO PMID:22017289
- Apoe : no association, ISO PMID:11495633
- Lta : no association, ISO PMID:16979413
- Akr1b1 : no association, ISO PMID:21067572
- Tnf : no association, ISO PMID:16979413
- Itga2 : no association, ISO PMID:18806884; ISO PMID:21632096
- Serpine1 : no association, ISO PMID:12660488; ISO PMID:7974340

Further genes annotated to more specific terms (21):
Pdgfrb, Bcor, Mir23a, Coro1c, Map3k8, Enpp2, Calu, Il6ra, Cald1, Mir29a, Ccn1, Col5a2, Pdgfb, Mir93, Ptpn1, Mir423, Mir15a, Srsf6, Lrrc32, A2m, Col6a3

Disease: diabetic retinopathy
Disease of the RETINA as a complication of DIABETES MELLITUS. It is characterized by the progressive microvascular complications, such as ANEURYSM, interretinal EDEMA, and intraocular PATHOLOGIC NEOVASCULARIZATION.
Identifier: DOID:8947
Synonyms: diabetic retinopathies; retinal abnormality - diabetes-related
Parent terms: is a diabetic angiopathy; is a retinal vascular disease
Child terms with annotated genes: proliferative diabetic retinopathy (32); background diabetic retinopathy (6)
